Organism: Homo sapiens
Source: Harmonizome dataset ENCODE Transcription Factor Targets (part 4 of 4)
Set type: transcription factor
Association: target gene-transcription factor associations by binding of transcription factor near transcription start site of gene
Measurement: transcription factor DNA-binding by ChIP-seq

Genes, continued:
SLC26A6, SLC26A8, SLC27A1, SLC27A2, SLC27A4, SLC29A1, SLC29A2, SLC29A3, SLC2A1, SLC2A13, SLC2A3, SLC2A4RG, SLC2A5, SLC2A6, SLC2A8, SLC30A1, SLC30A10, SLC30A5, SLC30A6, SLC30A7, SLC31A1, SLC31A2, SLC33A1, SLC33A2, SLC35A1,
SLC35A2, SLC35A3, SLC35A5, SLC35B1, SLC35B2, SLC35B3, SLC35B4, SLC35D4, SLC35E1, SLC35E3, SLC35E4, SLC35F2, SLC35F5, SLC35F6, SLC35G1, SLC35G6, SLC36A1, SLC36A4, SLC37A3, SLC37A4, SLC38A1, SLC38A10, SLC38A12, SLC38A2, SLC38A6,
SLC38A8, SLC38A9, SLC39A1, SLC39A10, SLC39A11, SLC39A13, SLC39A14, SLC39A3, SLC39A6, SLC39A8, SLC39A9, SLC3A2, SLC40A1, SLC41A1, SLC41A2, SLC43A2, SLC43A3, SLC44A1, SLC44A2, SLC45A3, SLC45A4, SLC46A3, SLC48A1, SLC49A3, SLC49A4,
SLC4A1, SLC4A1AP, SLC4A2, SLC4A8, SLC50A1, SLC52A2, SLC5A11, SLC5A3, SLC5A6, SLC60A2, SLC61A1, SLC66A1, SLC66A3, SLC67A1-AS, SLC67A2, SLC68A1, SLC6A13, SLC6A16, SLC6A19, SLC6A6, SLC6A9, SLC71A1, SLC75A1, SLC7A11, SLC7A6,
SLC7A6OS, SLC7A7, SLC7A8, SLC8B1, SLC9A3-OT1, SLC9A4, SLC9A5, SLC9A6, SLC9A8, SLC9B1, SLC9B2, SLC9C1, SLC9C2, SLC9D1, SLCO4C1, SLCO5A1, SLEAR, SLF2, SLFN12, SLFN13, SLFN14, SLFN5, SLFNL1, SLIRP-OT1, SLK,
SLMAP, SLTM, SLU7, SLX4, SLX4IP, SLX9, SMAD1, SMAD2, SMAD3, SMAD4, SMAD5, SMAD5-AS1, SMAD6, SMAD7, SMAGP, SMAP1, SMAP2, SMARCA2, SMARCA4, SMARCA5, SMARCAD1, SMARCB1, SMARCC1, SMARCC2, SMARCD1,
SMARCD2, SMARCD3, SMC2, SMC3, SMC4, SMC5, SMC6, SMCHD1, SMCO4, SMCR8, SMDT1, SMG1, SMG5, SMG6, SMG7, SMG7-AS1, SMG8, SMG9, SMIM10, SMIM10L2B, SMIM11, SMIM12, SMIM13, SMIM14, SMIM15,
SMIM19, SMIM20, SMIM24, SMIM26, SMIM29, SMIM3, SMIM7, SMNDC1, SMPD1, SMPD2, SMPD4, SMPDL3A, SMS, SMTN, SMUG1, SMURF1, SNAI3, SNAP23, SNAP25, SNAP29, SNAP47, SNAPC2, SNAPC3, SNAPC4, SNAPC5,
SNAR-F, SNCG, SND1, SNF8, SNHG1, SNHG10, SNHG11, SNHG12, SNHG15, SNHG20, SNHG29, SNHG3, SNHG32, SNHG4, SNHG5, SNHG6, SNHG7, SNHG8, SNN, SNORA11B, SNORA13, SNORA14B, SNORA16A, SNORA17A, SNORA17B,
SNORA24, SNORA26, SNORA29, SNORA31, SNORA37, SNORA38, SNORA38B, SNORA3A, SNORA3B, SNORA40, SNORA41, SNORA44, SNORA50C, SNORA56, SNORA57, SNORA60, SNORA61, SNORA67, SNORA70, SNORA71E, SNORA74A, SNORA80B, SNORA81, SNORA84, SNORA9,
SNORD101, SNORD104, SNORD110, SNORD111B, SNORD113-9, SNORD114-20, SNORD114-21, SNORD114-22, SNORD114-23, SNORD114-24, SNORD114-26, SNORD114-27, SNORD114-28, SNORD114-29, SNORD114-30, SNORD114-31, SNORD114-6, SNORD12, SNORD124, SNORD12B, SNORD12C, SNORD16, SNORD17, SNORD18A, SNORD18B,
SNORD18C, SNORD1A, SNORD1B, SNORD1C, SNORD2, SNORD21, SNORD24, SNORD25, SNORD26, SNORD27, SNORD28, SNORD29, SNORD30, SNORD32A, SNORD34, SNORD35A, SNORD35B, SNORD36A, SNORD36B, SNORD36C, SNORD37, SNORD42A, SNORD42B, SNORD45A, SNORD45C,
SNORD46, SNORD47, SNORD48, SNORD49A, SNORD49B, SNORD4A, SNORD4B, SNORD50A, SNORD50B, SNORD51, SNORD52, SNORD54, SNORD55, SNORD56B, SNORD58A, SNORD58B, SNORD59A, SNORD60, SNORD61, SNORD65, SNORD68, SNORD70, SNORD72, SNORD74, SNORD80,
SNORD81, SNORD87, SNORD89, SNORD96B, SNORD97, SNORD98, SNPH, SNRK, SNRNP200, SNRNP25, SNRNP35, SNRNP40, SNRNP70, SNRPA, SNRPA1, SNRPB2, SNRPC, SNRPD1, SNRPD2, SNRPD3, SNRPE, SNRPF, SNTA1, SNTB2, SNU13,
SNUPN, SNW1, SNX1, SNX10, SNX11, SNX14, SNX16, SNX17, SNX18, SNX19, SNX2, SNX21, SNX22, SNX24, SNX25, SNX27, SNX29, SNX3, SNX30, SNX32, SNX33, SNX4, SNX5, SNX6, SNX8,
SNX9, SOAT1, SOCS1, SOCS2, SOCS4, SOCS5, SOCS7, SOD1, SOD2, SON, SORBS3, SORL1, SOS1, SOS2, SOSTDC1, SOWAHD, SOX12, SOX18, SOX4, SP1, SP100, SP110, SP140, SP2, SP3,
SP4, SP5, SP8, SP9, SPA17, SPACA5, SPAG1, SPAG17, SPAG5, SPAG5-AS1, SPAG6, SPAG7, SPAG8, SPAG9, SPART-AS1, SPAST, SPATA2, SPATA20, SPATA24, SPATA2L, SPATA33, SPATA4, SPATA6L, SPATA7, SPATC1,
SPATC1L, SPATS2, SPC24, SPC25, SPCS1, SPCS2, SPCS3, SPDL1, SPDYC, SPECC1, SPECC1L, SPEN, SPEN-AS1, SPG11, SPG21, SPG7, SPHAR, SPHK2, SPI1, SPIB, SPICE1, SPIDR, SPIN1, SPIN2B, SPIN4,
SPINK4, SPINK9, SPINT2, SPIRE2, SPMIP3, SPMIP4, SPMIP7, SPMIP8, SPN, SPNS1, SPOP, SPOPL, SPP1, SPPL2A, SPPL3, SPRED1, SPRED2, SPRED3, SPRR1B, SPRR2D, SPRTN, SPRY1, SPRY2, SPRY4, SPRYD3,
SPRYD4, SPRYD7, SPSB2, SPSB3, SPTA1, SPTAN1, SPTBN4, SPTLC2, SPTSSA, SPTY2D1, SPX, SQLE, SQOR, SRA1, SRBD1, SRCAP, SRCIN1, SRD5A1, SRD5A3, SREBF1, SREBF2, SREK1, SREK1IP1, SRF, SRFBP1,
SRGAP1, SRGAP3, SRGN, SRP54, SRP68, SRP72, SRP9, SRPK1, SRPK2, SRPRA, SRR, SRRM2, SRRM3, SRRT, SRSF1, SRSF10, SRSF11, SRSF2, SRSF3, SRSF4, SRSF6, SRSF7, SRSF8, SRSF9, SS18,
SS18L1, SS18L2, SSB, SSBP1, SSBP2, SSBP3, SSBP4, SSC4D, SSH1, SSH2, SSNA1, SSPOP, SSR3, SSR4, SSR4P1, SSRP1, SSU72, SSUH2, SSX2IP, ST13, ST18, ST20, ST20-AS1, ST20-MTHFS, ST3GAL2,
ST3GAL3, ST3GAL4, ST3GAL5, ST3GAL6, ST6GAL1, ST6GALNAC1, ST6GALNAC3, ST6GALNAC4, ST7, ST7-AS1, ST7-AS2, ST7-OT4, ST7L, ST8SIA4, ST8SIA6, STAC3, STAG2, STAG3L4, STAM, STAM2, STAMBP, STAMBPL1, STAP1, STAR, STARD10,
STARD13, STARD3, STARD3NL, STARD4, STARD7, STARD9, STAT1, STAT2, STAT3, STAT4, STAT5B, STAT6, STAU1, STAU2, STC2, STEAP1, STEAP2, STIL, STIM1, STIM2, STING1, STIP1, STK10, STK11, STK11IP,
STK17A, STK17B, STK25, STK26, STK3, STK33, STK35, STK36, STK38, STK4, STK40, STKLD1, STMP1, STOM, STOML1, STOML2, STON2, STPG1, STPG2, STRA6, STRADA, STRADB, STRAP, STRBP, STRIP1,
STRIP2, STRN, STRN3, STRN4, STT3A, STT3B, STUB1, STUM, STX10, STX11, STX16, STX16-NPEPL1, STX17, STX18, STX3, STX4, STX5, STX6, STX7, STX8, STXBP2, STXBP3, STXBP4, STXBP5, STYK1,
STYX, SUB1, SUCLA2, SUCLG1, SUCNR1, SUCO, SUDS3, SUFU, SUGCT, SUGP1, SUGP2, SUGT1, SUGT1P1, SULT1C4, SUMF2, SUMO1, SUN1, SUN2, SUOX, SUPT16H, SUPT20H, SUPT3H, SUPT4H1, SUPT5H, SUPT6H,
SUPT7L, SURF1, SURF2, SURF4, SURF6, SUSD1, SUSD3, SUV39H1, SUV39H2, SUZ12, SVBP, SVIP, SWAP70, SWI5, SWSAP1, SWT1, SYAP1, SYCE2, SYCN, SYCP2L, SYF2, SYK, SYMPK, SYN1, SYNC,
SYNCRIP, SYNGAP1, SYNGR2, SYNGR4, SYNJ1, SYNPO2L, SYNRG, SYP, SYPL1, SYS1, SYS1-DBNDD2, SYT10, SYT11, SYT17, SYT5, SYT7, SYTL1, SYTL3, SYVN1, SZRD1, SZT2, TAB2, TAB3, TACC3, TACR1,
TACSTD2, TADA1, TADA2A, TADA2B, TADA3, TAF1, TAF10, TAF11, TAF12, TAF13, TAF15, TAF1A, TAF1B, TAF1C, TAF1D, TAF2, TAF3, TAF4, TAF4B, TAF5, TAF5L, TAF6, TAF6L, TAF7, TAF8,
TAF9, TAFAZZIN, TAGAP, TAGLN2, TAGLN3, TAL1, TALDO1, TAMM41, TANGO2, TANGO6, TAOK1, TAOK2, TAOK3, TAPBPL, TAPT1, TARS1, TARS2, TAS1R1, TAS2R38, TAS2R41, TASL, TASOR, TASP1, TATDN1, TATDN2,
TATDN3, TAX1BP1, TBC1D10B, TBC1D12, TBC1D14, TBC1D15, TBC1D17, TBC1D19, TBC1D2, TBC1D20, TBC1D22B, TBC1D23, TBC1D24, TBC1D2B, TBC1D3, TBC1D31, TBC1D32, TBC1D3F, TBC1D4, TBC1D5, TBC1D8, TBC1D9B, TBCA, TBCB, TBCC,
TBCD, TBCE, TBCK, TBK1, TBL1X, TBL1XR1, TBL2, TBP, TBPL1, TBX18, TBX19, TBX21, TBX6, TBXA2R, TBXAS1, TCAF1, TCAIM, TCAP, TCEA1, TCEA2, TCEAL1, TCEAL8, TCEAL9, TCEANC, TCEANC2,
TCERG1, TCF12, TCF25, TCF3, TCF4, TCF7, TCF7L2, TCFL5, TCHP, TCIRG1, TCN1, TCN2, TCP1, TCP11, TCP11L2, TCTA, TCTN2, TCTN3, TDG, TDP1, TDP2, TDRD3, TDRD7, TDRKH, TEAD2,
TEAD4, TEC, TECR, TEDC1, TEFM, TEKT4, TEKT4P2, TELO2, TEN1, TEN1-CDK3, TENM1, TENT2, TENT4A, TENT4B, TENT5A, TENT5B, TENT5C, TEP1, TEPSIN, TERC, TES, TESK1, TESK2, TESMIN, TESPA1,
TET1, TET2, TEX10, TEX14, TEX2, TEX261, TEX264, TEX30, TEX9, TFAM, TFAP4, TFB1M, TFB2M, TFCP2, TFDP1, TFE3, TFEB, TFEC, TFPI, TFPT, TFR2, TFRC, TGDS, TGFB1, TGFBRAP1,
TGIF2, TGIF2-RAB5IF, TGM2, TGOLN2, TGS1, THADA, THAP1, THAP11, THAP12, THAP2, THAP3, THAP5, THAP6, THAP7, THAP7-AS1, THAP8, THAP9, THEM4, THEM6, THEMIS2, THG1L, THNSL1, THOC1, THOC2, THOC5,
THOC6, THOP1, THRA, THRAP3, THRB, THSD1P1, THUMPD1, THUMPD2, THUMPD3, THYN1, TIA1, TIAL1, TICAM1, TICAM2, TICRR, TIFA, TIGD1, TIGD2, TIGD3, TIGD4, TIGD5, TIGD6, TIGD7, TIGIT, TIMCC,
TIMELESS, TIMM10, TIMM10B, TIMM17A, TIMM17B, TIMM21, TIMM22, TIMM29, TIMM44, TIMM50, TIMM8B, TIMM9, TIMMDC1, TIMP1, TINF2, TIPARP, TIPARP-AS1, TIPE1, TIPE2, TIPIN, TIPRL, TIRAP, TJAP1, TK1, TK2,
TKFC, TKT, TLCD1, TLCD3A, TLCD4-RWDD3, TLE2, TLE3, TLE4, TLE5, TLE6, TLNRD1, TLR1, TLR10, TLR4, TLR5, TLR6, TLR7, TLR9, TM2D1, TM2D2, TM4SF19, TM4SF19-DYNLT2B, TM6SF1, TM7SF2, TM7SF3,
TM9SF1, TM9SF2, TM9SF3, TM9SF4, TMA16, TMBIM1, TMBIM4, TMBIM6, TMC4, TMC6, TMC7, TMC8, TMCC1, TMCC2, TMCO1, TMCO2, TMCO6, TMED1, TMED10, TMED2, TMED3, TMED4, TMED5, TMED7, TMED7-TICAM2,
TMED8, TMED9, TMEM100, TMEM101, TMEM102, TMEM106A, TMEM106B, TMEM106C, TMEM107, TMEM108, TMEM109, TMEM11, TMEM114, TMEM116, TMEM120B, TMEM123, TMEM125, TMEM126A, TMEM126B, TMEM127, TMEM128, TMEM129, TMEM131, TMEM131L, TMEM134,
TMEM135, TMEM138, TMEM139, TMEM140, TMEM141, TMEM143, TMEM144, TMEM147, TMEM14B, TMEM14C, TMEM154, TMEM156, TMEM160, TMEM161A, TMEM161B, TMEM165, TMEM167A, TMEM167B, TMEM168, TMEM17, TMEM170A, TMEM175, TMEM179B, TMEM18, TMEM183A,
TMEM183BP, TMEM184A, TMEM184C, TMEM185A, TMEM186, TMEM187, TMEM191A, TMEM192, TMEM198B, TMEM201, TMEM205, TMEM208, TMEM209, TMEM212, TMEM214, TMEM217, TMEM219, TMEM221, TMEM222, TMEM223, TMEM230, TMEM231, TMEM237, TMEM238, TMEM242,
TMEM243, TMEM245, TMEM248, TMEM25, TMEM250, TMEM256, TMEM256-PLSCR3, TMEM258, TMEM259, TMEM260, TMEM263, TMEM267, TMEM268, TMEM272, TMEM273, TMEM277P, TMEM33, TMEM35B, TMEM37, TMEM38A, TMEM38B, TMEM39A, TMEM39B, TMEM41A, TMEM41B,
TMEM42, TMEM43, TMEM50A, TMEM50B, TMEM51, TMEM51-AS1, TMEM52, TMEM53, TMEM59, TMEM60, TMEM63A, TMEM63B, TMEM64, TMEM65, TMEM67, TMEM68, TMEM69, TMEM70, TMEM72-AS1, TMEM79, TMEM82, TMEM87A, TMEM87B, TMEM88, TMEM9,
TMEM91, TMEM94, TMEM98, TMEM9B, TMF1, TMIGD1, TMLHE, TMOD1, TMOD3, TMPO, TMPPE, TMPRSS11B, TMPRSS11F, TMPRSS3, TMPRSS9, TMSB10, TMSB15A, TMSB4X, TMT1A, TMT1B, TMTC2, TMTC3, TMUB1, TMUB2, TMX1,
TMX2, TMX2-CTNND1, TMX3, TMX4, TNFAIP1, TNFAIP3, TNFAIP8, TNFAIP8L2-SCNM1, TNFRSF10A, TNFRSF10A-DT, TNFRSF10B, TNFRSF10D, TNFRSF11A, TNFRSF12A, TNFRSF13B, TNFRSF14, TNFRSF17, TNFRSF18, TNFRSF19, TNFRSF1A, TNFRSF4, TNFSF10, TNFSF13, TNFSF13B, TNFSF14,
TNFSF4, TNFSF9, TNIK, TNIP1, TNIP2, TNKS, TNKS2, TNNC1, TNNI1, TNNI3, TNPO1, TNPO2, TNPO3, TNRC18, TNRC6A, TNS2, TOB1, TOB2, TOB2P1, TOE1, TOGARAM1, TOGARAM2, TOLLIP, TOM1, TOM1L2,
TOMM20, TOMM22, TOMM34, TOMM40, TOMM40L, TOMM5, TOMM6, TOMM7, TOMM70, TONSL, TOP1, TOP1MT, TOP2A, TOP2B, TOP3A, TOP3B, TOP6BL, TOPBP1, TOPORS, TOR1A, TOR1AIP1, TOR1AIP2, TOR1B, TOR3A, TOR4A,
TOX4, TP53, TP53BP1, TP53BP2, TP53I13, TP53I3, TP53INP1, TP53INP2, TP53RK, TP63, TPCN1, TPCN2, TPD52L1, TPD52L2, TPGS1, TPGS2, TPH2, TPI1, TPI1P2, TPK1, TPM4, TPMT, TPP1, TPP2, TPR,
TPRG1L, TPRKB, TPST1, TPT1, TPTEP1, TPX2, TRA2A, TRA2B, TRABD2A, TRADD, TRAF1, TRAF2, TRAF3IP2, TRAF3IP2-AS1, TRAF4, TRAF5, TRAF6, TRAFD1, TRAK2, TRAM1, TRAM2, TRAP1, TRAPPC1, TRAPPC10, TRAPPC11,
TRAPPC12, TRAPPC13, TRAPPC14, TRAPPC2, TRAPPC2B, TRAPPC2L, TRAPPC3, TRAPPC4, TRAPPC5, TRAPPC6A, TRAPPC6B, TRAPPC8, TRDMT1, TREH, TREM1, TREML2, TREML5P, TRERF1, TREX1, TRIAP1, TRIB1, TRIB2, TRIB3, TRIM11, TRIM13,
TRIM21, TRIM22, TRIM23, TRIM24, TRIM25, TRIM3, TRIM33, TRIM35, TRIM37, TRIM38, TRIM4, TRIM44, TRIM45, TRIM46, TRIM47, TRIM5, TRIM56, TRIM58, TRIM59, TRIM6, TRIM6-TRIM34, TRIM61, TRIM63, TRIM69, TRIM8,
TRIP10, TRIP11, TRIP12, TRIP13, TRIP4, TRIP6, TRIQK, TRIR, TRIT1, TRMO, TRMT1, TRMT10A, TRMT10C, TRMT112, TRMT13, TRMT1L, TRMT2A, TRMT44, TRMT5, TRMT6, TRMT61A, TRMT61B, TRMU, TRNAU1AP, TRNT1,
TROAP, TRPA1, TRPC4AP, TRPM2, TRPM4, TRPM7, TRPS1, TRPT1, TRPV2, TRPV3, TRRAP, TRUB1, TRUB2, TSACC, TSC1, TSC2, TSC22D1, TSC22D2, TSC22D4, TSEN15, TSEN34, TSEN54, TSFM, TSG101, TSGA10,
TSHZ1, TSHZ2, TSHZ3, TSKS, TSKU, TSLIG1, TSLIG2, TSLIG3B, TSN, TSNARE1, TSNAX, TSNAX-DISC1, TSNAXIP1, TSPAN12, TSPAN13, TSPAN14, TSPAN16, TSPAN17, TSPAN18, TSPAN31, TSPAN32, TSPAN33, TSPAN4, TSPOAP1, TSPYL1,
TSPYL4, TSPYL6, TSR1, TSR2, TSR3, TSSC4, TSSK6, TSTD2, TTBK2, TTC12, TTC13, TTC14, TTC16, TTC17, TTC21A, TTC21B, TTC23L, TTC27, TTC3, TTC31, TTC32, TTC33, TTC4, TTC41P, TTC5,
TTC8, TTC9, TTC9C, TTF2, TTI1, TTI2, TTK, TTLL1, TTLL10, TTLL12, TTLL3, TTLL4, TTLL5, TTLL7, TTPAL, TTYH2, TTYH3, TUBA1B, TUBA1C, TUBA4A, TUBA4B, TUBB1, TUBB2A, TUBB2B, TUBB3,
TUBB4B, TUBB6, TUBD1, TUBE1, TUBG1, TUBGCP3, TUBGCP4, TUBGCP5, TUBGCP6, TUFM, TUFT1, TUG1, TULP2, TULP3, TUSC3, TUT1, TUT4, TUT7, TWF1, TWF2, TWNK, TXLNA, TXLNB, TXN, TXN2,
TXNDC11, TXNDC12, TXNDC15, TXNDC16, TXNDC17, TXNDC2, TXNDC9, TXNIP, TXNL4A, TXNL4B, TXNRD1, TXNRD2, TYMP, TYRO3, TYROBP, TYSND1, TYW1B, TYW3, TYW5, U2AF1, U2AF1L4, U2AF2, U2SURP, UBA2, UBA3,
UBA52, UBA6, UBAC1, UBAC2, UBAC2-AS1, UBALD1, UBALD2, UBAP2, UBAP2L, UBASH3A, UBB, UBC, UBE2A, UBE2B, UBE2C, UBE2D1, UBE2D2, UBE2D3, UBE2D4, UBE2E3, UBE2F, UBE2F-SCLY, UBE2G1, UBE2G2, UBE2H,
UBE2J1, UBE2J2, UBE2K, UBE2L3, UBE2L6, UBE2N, UBE2Q2, UBE2R2, UBE2S, UBE2T, UBE2V1, UBE2V2, UBE2W, UBE2Z, UBE3A, UBE3B, UBE3D, UBE4A, UBE4B, UBFD1, UBIAD1, UBL3, UBL4A, UBL5, UBL7,
UBLCP1, UBN2, UBP1, UBQLN1, UBQLN2, UBQLN4, UBR1, UBR2, UBR3, UBR4, UBR5, UBR7, UBTF, UBXN1, UBXN10, UBXN11, UBXN2A, UBXN4, UBXN6, UBXN7, UBXN8, UCA1, UCHL3, UCHL5, UCK2,
UCKL1, UCP2, UCP3, UEVLD, UFC1, UFD1, UFL1, UFM1, UFSP1, UFSP2, UGCG, UGDH, UGGT1, UGP2, UGT1A5, UHMK1, UHRF1, UIMC1, ULBP1, ULK4, UMODL1, UMPS, UNC13D, UNC45A, UNC50,
UNC5C, UNC79, UNC93B1, UNK, UPF1, UPF2, UPF3B, UPK2, UPP1, UQCC1, UQCC2, UQCC3, UQCC4, UQCC5, UQCC6, UQCR11, UQCRB, UQCRC2, UQCRFS1, UQCRH, UQCRQ, URB1, URB1-DT, URB2, URGCP,
URM1, UROD, UROS, USB1, USE1, USF2, USF3, USO1, USP1, USP10, USP11, USP12, USP15, USP16, USP2, USP20, USP22, USP24, USP25, USP28, USP3, USP32, USP34, USP35, USP36,
USP37, USP38, USP4, USP40, USP42, USP45, USP46, USP47, USP48, USP49, USP5, USP53, USP6NL, USP8, USP9X, USPL1, UST, UTP11, UTP14A, UTP15, UTP18, UTP23, UTP25, UTP3, UTP4,
UTP6, UTS2B, UVRAG, UVSSA, UXT, VAMP1, VAMP2, VAMP3, VAMP4, VAMP5, VAMP8, VANGL1, VAPA, VAPB, VASP, VAT1, VAV1, VAV3, VBP1, VCAM1, VCF1, VCF2, VCL, VCP, VCPIP1,
VCPKMT, VDAC2, VDAC3, VEGFA, VEZF1, VEZT, VGF, VHL, VILL, VIM, VIPAS39, VIPR2, VKORC1, VMA12, VMA21, VMA22, VMAC, VOPP1, VPS11, VPS13B, VPS13C, VPS13D, VPS18, VPS25, VPS26A,
VPS26B, VPS26C, VPS28, VPS29, VPS33A, VPS33B, VPS35L, VPS36, VPS37A, VPS37C, VPS39, VPS41, VPS45, VPS4A, VPS50, VPS53, VPS54, VPS72, VPS8, VPS9D1, VRK1, VRK2, VRK3, VSIG10, VSIG10L,
VSIG4, VSIR, VSTM4, VTA1, VTN, VTRNA1-1, VTRNA1-2, VTRNA1-3, VTRNA2-1, VWA5A, VWDE, WAC, WAPL, WARS1, WASF1, WASF2, WASH2P, WASHC3, WASHC5, WASL, WBP11, WBP1L, WBP2, WBP4, WDFY1,
WDFY2, WDHD1, WDPCP, WDR1, WDR11, WDR12, WDR13, WDR18, WDR19, WDR20, WDR24, WDR25, WDR26, WDR27, WDR3, WDR31, WDR33, WDR37, WDR4, WDR41, WDR43, WDR44, WDR45, WDR45B, WDR47,
WDR48, WDR5, WDR55, WDR5B, WDR6, WDR62, WDR7, WDR70, WDR73, WDR74, WDR75, WDR76, WDR77, WDR81, WDR82, WDR83OS, WDR86, WDR87, WDR89, WDR90, WDR93, WDSUB1, WDTC1, WEE1, WFDC3,
WFS1, WHAMM, WHRN, WIPF2, WIPI1, WIZ, WNK1, WNK4, WNT11, WNT2B, WNT5B, WRAP53, WRAP73, WRN, WSB1, WSB2, WSCD2, WT1, WT1-AS, WTAP, WWOX, WWP1, WWP2, WWTR1-AS1, XAB2,
XBP1, XIAP, XIST, XK, XKR6, XKR7, XKR9, XPA, XPC, XPNPEP3, XPO1, XPO4, XPO5, XPO6, XPO7, XPOT, XPR1, XRCC1, XRCC2, XRCC4, XRCC5, XRCC6, XRN1, XRN2, XRRA1,
XTBD1, XXYLT1, XYLB, YAE1, YAF2, YARS1, YARS2, YBEY, YBX1, YBX3, YDJC, YEATS2, YEATS4, YES1, YIF1A, YIF1B, YIPF1, YIPF2, YIPF3, YIPF4, YIPF5, YIPF6, YJU2, YJU2B, YME1L1,
YOD1, YPEL1, YPEL3, YPEL4, YPEL5, YRDC, YTHDC1, YTHDC2, YTHDF1, YTHDF2, YTHDF3, YWHAB, YWHAG, YWHAQ, YWHAZ, YY1, YY1AP1, ZBED1, ZBED11, ZBED4, ZBED5, ZBED6, ZBED8, ZBED8L, ZBP1,
ZBTB1, ZBTB10, ZBTB11, ZBTB14, ZBTB17, ZBTB18, ZBTB2, ZBTB20, ZBTB21, ZBTB25, ZBTB26, ZBTB3, ZBTB32, ZBTB33, ZBTB34, ZBTB35, ZBTB37, ZBTB39, ZBTB40, ZBTB41, ZBTB42, ZBTB43, ZBTB44, ZBTB48, ZBTB49,
ZBTB5, ZBTB6, ZBTB7B, ZC2HC1A, ZC2HC1C, ZC3H10, ZC3H11A, ZC3H12A, ZC3H12C, ZC3H12D, ZC3H13, ZC3H15, ZC3H3, ZC3H4, ZC3H6, ZC3H7A, ZC3H8, ZC3HAV1, ZC3HC1, ZC4H2, ZCCHC10, ZCCHC12, ZCCHC14, ZCCHC17, ZCCHC2,
ZCCHC24, ZCCHC3, ZCCHC4, ZCCHC8, ZCCHC9, ZCRB1, ZCWPW1, ZDHHC12, ZDHHC14, ZDHHC15, ZDHHC17, ZDHHC2, ZDHHC20, ZDHHC21, ZDHHC24, ZDHHC3, ZDHHC4, ZDHHC5, ZDHHC7, ZEB1, ZEB1-AS1, ZEB2, ZEB2-AS1, ZER1, ZFAND1,
ZFAND3, ZFAND5, ZFAND6, ZFAS1, ZFAT, ZFAT-AS1, ZFC3H1, ZFHX2, ZFHX3, ZFHX4, ZFP1, ZFP14, ZFP3, ZFP30, ZFP36, ZFP36L1, ZFP36L2, ZFP37, ZFP41, ZFP64, ZFP69, ZFP69B, ZFP91, ZFP91-CNTF, ZFPL1,
ZFPM1, ZFPM2, ZFR, ZFTA, ZFTRAF1, ZFX, ZFYVE1, ZFYVE16, ZFYVE19, ZFYVE26, ZFYVE27, ZFYVE28, ZFYVE9, ZGLP1, ZGPAT, ZGRF1, ZHX1, ZHX1-C8orf76, ZHX2, ZIK1, ZKSCAN2, ZKSCAN3, ZKSCAN4, ZKSCAN5, ZKSCAN8,
ZMAT1, ZMAT2, ZMAT3, ZMIZ1, ZMIZ2, ZMPSTE24, ZMYM1, ZMYM2, ZMYM3, ZMYM4, ZMYM5, ZMYM6, ZMYND11, ZMYND12, ZMYND8, ZNF100, ZNF101, ZNF106, ZNF107, ZNF12, ZNF121, ZNF124, ZNF136, ZNF138, ZNF141,
ZNF142, ZNF143, ZNF146, ZNF148, ZNF155, ZNF160, ZNF165, ZNF17, ZNF174, ZNF175, ZNF18, ZNF180, ZNF181, ZNF182, ZNF184, ZNF185, ZNF19, ZNF195, ZNF197, ZNF2, ZNF20, ZNF200, ZNF202, ZNF204P, ZNF205,
ZNF207, ZNF211, ZNF213, ZNF215, ZNF219, ZNF22, ZNF22-AS1, ZNF221, ZNF222, ZNF223, ZNF225, ZNF226, ZNF227, ZNF230, ZNF234, ZNF235, ZNF239, ZNF24, ZNF248, ZNF251, ZNF253, ZNF260, ZNF263, ZNF266, ZNF267,
ZNF271P, ZNF273, ZNF274, ZNF276, ZNF280A, ZNF280B, ZNF280C, ZNF280D, ZNF282, ZNF283, ZNF284, ZNF286A, ZNF286B, ZNF292, ZNF296, ZNF3, ZNF30, ZNF300P1, ZNF302, ZNF317, ZNF318, ZNF319, ZNF32, ZNF32-AS3, ZNF321P,
ZNF322, ZNF324B, ZNF326, ZNF329, ZNF331, ZNF333, ZNF335, ZNF337, ZNF33A, ZNF33B, ZNF341, ZNF343, ZNF345, ZNF346, ZNF347, ZNF354B, ZNF366, ZNF367, ZNF37BP, ZNF382, ZNF384, ZNF391, ZNF394, ZNF395, ZNF396,
ZNF397, ZNF398, ZNF408, ZNF41, ZNF410, ZNF414, ZNF420, ZNF425, ZNF426, ZNF428, ZNF429, ZNF43, ZNF430, ZNF431, ZNF432, ZNF436, ZNF436-AS1, ZNF438, ZNF44, ZNF440, ZNF441, ZNF442, ZNF444, ZNF445, ZNF446,
ZNF449, ZNF45, ZNF451, ZNF460, ZNF467, ZNF473, ZNF473CR, ZNF474, ZNF48, ZNF480, ZNF484, ZNF485, ZNF487, ZNF488, ZNF490, ZNF491, ZNF493, ZNF496, ZNF497, ZNF500, ZNF501, ZNF503, ZNF503-AS1, ZNF503-AS2, ZNF506,
ZNF507, ZNF510, ZNF512, ZNF513, ZNF516, ZNF518A, ZNF518B, ZNF521, ZNF524, ZNF526, ZNF529, ZNF543, ZNF546, ZNF547, ZNF548, ZNF551, ZNF552, ZNF554, ZNF555, ZNF556, ZNF557, ZNF559, ZNF559-ZNF177, ZNF561, ZNF562,
ZNF563, ZNF564, ZNF565, ZNF566, ZNF567, ZNF569, ZNF570, ZNF571, ZNF572, ZNF573, ZNF574, ZNF575, ZNF576, ZNF579, ZNF580, ZNF581, ZNF584, ZNF585A, ZNF585B, ZNF586, ZNF587, ZNF589, ZNF593, ZNF594, ZNF595,
ZNF598, ZNF606, ZNF608, ZNF611, ZNF615, ZNF616, ZNF619, ZNF620, ZNF621, ZNF622, ZNF623, ZNF624, ZNF625, ZNF625-ZNF20, ZNF627, ZNF628, ZNF638, ZNF639, ZNF641, ZNF644, ZNF646, ZNF649, ZNF652, ZNF655, ZNF664, ZNF664-FAM101A,
ZNF668, ZNF669, ZNF670, ZNF670-ZNF695, ZNF671, ZNF674, ZNF678, ZNF681, ZNF684, ZNF687, ZNF688, ZNF689, ZNF691, ZNF696, ZNF697, ZNF700, ZNF701, ZNF706, ZNF708, ZNF709, ZNF710, ZNF714, ZNF717, ZNF718, ZNF721,
ZNF724, ZNF74, ZNF740, ZNF746, ZNF747, ZNF749, ZNF75A, ZNF76, ZNF763, ZNF764, ZNF767P, ZNF768, ZNF770, ZNF774, ZNF775, ZNF776, ZNF777, ZNF778, ZNF780A, ZNF782, ZNF785, ZNF786, ZNF787, ZNF788P, ZNF789,
ZNF79, ZNF790, ZNF791, ZNF792, ZNF799, ZNF8, ZNF800, ZNF804B, ZNF805, ZNF808, ZNF81, ZNF815P, ZNF816, ZNF816-ZNF321P, ZNF821, ZNF823, ZNF827, ZNF83, ZNF833P, ZNF837, ZNF839, ZNF841, ZNF846, ZNF850, ZNF862,
ZNF878, ZNF91, ZNF92, ZNF93, ZNFX1, ZNHIT1, ZNHIT2, ZNHIT3, ZNHIT6, ZNRD2, ZNRF1, ZNRF2, ZNRF2P1, ZNRF2P2, ZPBP2, ZPR1, ZRANB2, ZRANB2-AS1, ZRANB3, ZSCAN12, ZSCAN2, ZSCAN21, ZSCAN22, ZSCAN25, ZSCAN26,
ZSCAN29, ZSCAN30, ZSCAN31, ZSCAN32, ZSCAN9, ZSWIM3, ZSWIM6, ZSWIM8, ZUP1, ZW10, ZWILCH, ZWINT, ZXDC, ZYG11A, ZYG11B, ZYX, ZZEF1, ZZZ3

Gene list: CUX1
cut-like homeobox 1. The protein encoded by this gene is a member of the homeodomain family of DNA binding proteins. It may regulate gene expression, morphogenesis, and differentiation and it may also play a role in the cell cycle progession. Several alternatively spliced transcript variants encoding different isoforms have been identified.[provided by RefSeq, Feb 2011] (NCBI Entrez Gene Database, 1523)
Link: http://www.ncbi.nlm.nih.gov/gene/1523
